Organism: Mus musculus
Source: MSigDB 2026.2.Mm, GO molecular function

Members (344):
1700009N14Rik, Abcd1, Abcd2, Abcg1, Abcg4, Abcg5, Abcg8, Abtb2, Abtb3, Adcy8, Add1, Add2, Add3, Adora1, Adra1a, Adra1b, Adra2a, Adra2c, Adrb1, Agtr1a, Agtr1b, Ahr, Aoc3, Apoa2, App,
Arnt, Arnt2, Atf2, Atf3, Atf4, Atf6, Atp1a1, Atp1a2, Atp1b1, Atp1b2, Aurka, Bak1, Bard1, Bax, Bcl10, Bcl11a, Bcl2, Bdkrb2, Bhlha9, Bhlhe40, Bhlhe41, Birc5, Bmal1, Bmp6, Bok,
Bud23, Cav1, Cav2, Cd247, Ceacam2, Cebpa, Cebpb, Cenpa, Cenps, Cenpt, Cenpw, Chrac1, Chuk, Creb3l3, Cyba, Cybb, Dbp, Ddit3, Dgkd, Dr1, Drap1, Duox1, Epas1, Erbb2, Erbb3,
Ext1, Ext2, Fbxo7, Fcer1g, Fmr1, Fxr1, Fxr2, Fzd1, Fzd2, Fzd4, Fzd9, Gabbr1, Gabbr2, Gadd45a, Gca, Gclm, Gpha2, Gphb5, Gtf2a1, Gtf2a2, Gucy2e, Gucy2f, H2ab1, H2ab2, H2ab3,
H2ac1, H2ac10, H2ac11, H2ac12, H2ac13, H2ac15, H2ac20, H2ac21, H2ac22, H2ac23, H2ac24, H2ac25, H2ac4, H2ac6, H2ac7, H2ac8, H2aj, H2al1a, H2al1b, H2al1e, H2al1j, H2al1k, H2al1m, H2al1n, H2al1o,
H2al2a, H2al3, H2ap, H2ax, H2az1, H2az2, H2bc1, H2bc12, H2bc14, H2bc18, H2bc21, H2bc22, H2bc26, H2bc27, H2bc3, H2bc9, H2bl1, H2bw2, H3c1, H3c13, H3f3c, H3f4, H4c1, Hes6, Hexa,
Hif1a, Hip1, Hip1r, Hlf, Hmgb1, Hnf1a, Hsf1, Ikbkb, Ikbkg, Ikzf3, Il12a, Il12b, Il17a, Il17f, Irak1, Irak2, Irak3, Itga3, Itgb1, Jam3, Jdp2, Katna1, Katnb1, Kcnb1, Kcnb2,
Kcnk1, Kcnk12, Kcnk13, Kcnk16, Kcnk2, Kcnk3, Kcnk5, Kcnk9, Krt1, Krt10, Krt25, Lsm5, Lsm6, Lsm7, Macroh2a1, Macroh2a2, Mapk4, Mapk6, Mcl1, Mef2a, Mef2c, Mef2d, Mettl3, Micu1, Micu2,
Micu3, Miga1, Miga2, Mlx, Mlxipl, Mttp, Nae1, Neurod1, Neurod2, Nfe2l1, Nfyb, Nfyc, Nolc1, Npas1, Npas3, Npas4, Nr4a1, Nr4a2, P2ry1, P4hb, Pafah1b1, Pafah1b2, Pafah1b3, Pdcd6, Pdgfa,
Pdgfb, Pef1, Pglyrp3, Pglyrp4, Phb1, Phb2, Pik3r1, Pik3r2, Pml, Pole3, Pole4, Ppp2ca, Ppp2r1a, Prmt5, Psmf1, Qtrt1, Qtrt2, Ralgapa1, Ralgapa2, Ralgapb, Ran, Rasl2-9, Rcc1, Ropn1, Rraga,
Rragc, Rragd, Runx1, Sae1, Sdcbp, Sdcbp2, Sephs1, Sgta, Sgtb, Sim1, Sim2, Slc3a1, Slc3a2, Slc51a, Slc51b, Slc7a8, Slc7a9, Smc1a, Smc3, Snx1, Snx2, Sohlh1, Sohlh2, Sos1, Sos2,
Sri, Supt3, Supt4a, Supt4b, Supt5, Supt7l, Syt1, Syt10, Syt3, Syt4, Syt5, Syt6, Taf1, Taf11, Taf12, Taf13, Taf3, Taf4, Taf4b, Taf6, Taf6l, Taf7, Taf8, Taf9, Taf9b,
Tcf12, Tcf3, Tcf4, Tcof1, Tenm1, Tenm2, Tenm3, Tfap2b, Tfe3, Tfeb, Ticam2, Tlr4, Tlr6, Top2a, Tpm1, Tpm2, Tpm4, Trmt112, Trp53, Tuba1a, Tubb2b, Uba2, Uba3, Ugt1a1, Ugt1a2,
Ugt1a5, Ugt1a6a, Ugt1a6b, Ugt1a7c, Ugt1a8, Ugt1a9, Usf1, Usf2, Vapa, Vapb, Xbp1, Ywhae, Ywhah, Zbtb1, Zfp318, Zfp397, Zhx1, Zhx2, Zhx3

Gene list: GOMF_PROTEIN_HETERODIMERIZATION_ACTIVITY
protein heterodimerization activity
Exact source: GO:0046982
